# liminal part of the r10 alar plate

Organism: Mus musculus
Source: Enrichr library Allen Brain Atlas
Set type: genes expressed above or below the brain average in a brain structure
Resource: http://www.brain-map.org/

Up-regulated or higher (301):
Alox12, Slc16a4, Cyp26b1, Tns2, Kdm5d, Slc5a7, Rgs19, Btbd1, Bcl7b, Otog, Phox2b, Rin2, Hadha, Znrd2, Ncoa4, Mlxipl, Cnr2, Pcdhb2, Xkr9, Nmu, Hoxc6, Cldn16, Il15ra, Abhd11, Pank2,
Nkiras2, E4f1, Wdr81, C16ORF13, Unc93a, Casp8ap2, Armcx5, Impdh1, Aspn, Stil, Cep120, Tbx6, Tat, Capn3, H3c8, Il21, Ggn, Apol6, Ghrh, Drc10, Msn, Ankrd33, Atp1b4, Gyg1, Baz2b,
Tshb, Rnf20, Clcnka, Rarres1, Wnt8b, Anxa2, Pdlim2, Nfe2l2, Slc5a1, Slc10a4, Pms2, Mtbp, Prune2, Mpp4, C17ORF62, Scnn1g, Mmp27, Prss42, Tmem114, Adamtsl2, Mrpl39, Ebf1, Sema3d, Endog, Cep290,
Il20ra, Ing1, Zfp24, Mpz, Irf9, Taf13, Dennd3, TTC30A, Esyt1, Pdgfd, Pam16, Sit1, Tbx15, Folr2, St8sia4, Adgrf1, Bean1, Pinx1, Sema4a, Stk32a, TAS2R4, Faim, Cdc5l, Hoxa2, Cth,
Lgals1, Cd46, Caskin2, Adcy10, Slc6a16, Kcnip1, Depdc7, Hoxa3, Cradd, Ywhaz, Cpt1a, Tsc22d4, Foxd3, Rpap1, Med8, Pex11b, Clhc1, Aaas, Tmc4, Dennd2c, Skp2, H1f8, Slc4a8, Bmper, Atp2c2,
Bcam, Kcnj14, Gbp6, Mettl14, C1ORF53, Cda, Vit, Vrtn, Edem1, Srprb, Nfatc2ip, Wnt2b, Vsx2, Ostc, Nfam1, Gpx5, Dbh, Stat3, Atp9b, ZNF251, Mc4r, Asb11, Hlx, Tprkb, Aanat,
Mlana, Sack1e, Dmwd, Klhl15, Aif1, Pknox1, Gpsm3, F11, Hspb1, Gabra2, Dynlt2b, Csnk1g3, C9ORF117, Layn, Ppip5k2, Fam170b, Wnt1, Usp54, Phkg1, Mrpl19, Fgf20, Hs1bp3, Lrrc34, Wnt10b, Crispld2,
Krt35, Acly, Agbl1, Ptf1a, Ptpn18, Wnt16, Vsig10l, Mospd3, Helt, Eif5, Lrriq4, Rem1, Bmpr1b, Creb3l1, C5ar1, A4galt, Pikfyve, Iho1, Cdkn2b, Prrx2, Gemin5, Gal, Sprr1a, Zfx, Nod2,
Cnmd, Abcc2, Hars1, Elf4, Tcfl5, Lzic, Mos, Cr1l, Hoxc4, Hes2, Calcb, Ttll6, Paqr3, Lims2, Aqp9, Ift54, Mgat4a, Tmem43, Cst11, Tyr, Ikzf1, Txnrd3, Tbc1d5, Itpr3, C2cd2,
Hoxb6, Ly75, ZNF438, Dnajb7, Ankrd60, Tnfsf14, Bace2, Hscb, Ankrd35, Itgb1, Slc22a15, Cdca4, Clcn5, Tas1r3, Otp, Clybl, Usp5, SERPINA3, Krt32, Ptprt, Slc12a7, Fktn, Slc12a8, Etv3, Myom2,
Gmfb, Ubxn7, Frs3, ZNF502, Map4k5, Prss21, Glt1d1, Tubb1, Ppef1, Ubxn10, Cop1, Pax9, Brdt, Plk3, Ppil1, Slc18a3, Cndp1, Kcna5, Crat, Zfp511, Plcd4, Fam170a, SLCO6A1, Palb2, Il17f,
Nudt15, Idh1, Scarb1, Mtor, Alx1, Dnai3, Myb, Gfus, Hmgcll1, LOC101928991, Cenpp, Abcc9, Myc, Akna, Wee2, Metrnl, Asb6, Mthfd2, Nrf1, Sync, Tgfb1i1, C7ORF31, Crlf2, Bpifa3, Letmd1,
Wif1

Down-regulated or lower (300):
Acad10, Acad8, Adipoq, Agxt, Ahsa1, Alas1, Alcam, Aldh3a2, Amz2, Apip, Apoh, Arfgap3, Arhgef5, Armc1, Armcx2, Armcx3, Atcay, Atf7ip, Atp6v0d1, Awat2, Bbs9, Blk, Bpifb4, Btbd6, C17ORF98,
C19ORF45, C2cd4c, C2ORF70, Ca13, Cabp5, Calhm2, Cbx7, Ccdc125, Ccnj, Cd207, Cd63, Cd69, Cdc23, Cdc42se1, Cdca3, Cdk2ap2, Cenpm, Chac2, Chaf1a, Chd3, Chrac1, Cldn19, Clp1, Cltrn, Cmklr2,
Cnot6l, Commd3, Cpox, Cpxm2, Crip3, Ctsa, Ctsc, Ctsf, Cybb, CYP3A5, Dcaf13, Ddb2, Deaf1, Depdc1b, Dhrs7b, Dhx8, Dnajc10, Dnajc4, Dolpp1, Dsn1, Ebi3, Ebp, Ect2, Edc4, Edn2,
Eef1g, Efcab5, Ehhadh, Enox1, Epha5, Eps8l2, Erlec1, Exoc3, Exosc10, Ext2, FAHD2B, Fam110a, Fam20b, Farp2, Fblim1, Fbxl14, Fkbp1a, Flcn, Fmo1, Foxp4, Fuca1, Gabra1, Gamt, Gapvd1, Gast,
Gatd1, Gemin6, Galt, Glb1l2, Glt6d1, Gnl2, Gpx8, Gucy2f, Haao, Hacl2, Haus5, Hcfc2, Hgfac, Hnrnpk, Inha, Ints4, Iqcc, Isca1, Itpripl2, Jph2, Kbtbd7, Kcnd3, Kdm3a, Kif6, Kiss1r,
Klf15, Klf2, Krt5, Krt82, Large2, Lbh, Lemd2, Lpo, Lrp1, Lrp6, Lrrc3b, Ly86, Macroh2a1, Map3k10, Map4k1, Marveld3, Matcap1, Matn4, Mau2, Mcrip1, Mdfi, Med27, Megf6, Mesp1, Mfap3,
Mgat4c, Mif4gd, Mis12, Mis18bp1, Mlycd, Mmadhc, Mmp10, Mrpl14, Mrpl2, Mrps16, Mrps27, Mta1, Mtif2, Myl6b, Nadsyn1, Nagpa, Ncln, Ndufaf3, Nhlh2, Nipal2, Nme7, Nono, Npepps, Nucks1, Nudc,
Nudt3, Oit3, Olfml3, Or9q1, Ovgp1, Oxnad1, Pank1, Pcnx1, Pdcd5, Pdx1, Pdzd4, Pdzrn4, Pex3, Pkm, Plcl2, Plpp5, Poldip3, Polr2d, Pon2, Ppil3, Ppil4, Ppp1r42, Ppp4r4, Prkrip1, Prr12,
Prr15, Psmd14, Ptges2, Ptk2, Ptprn2, Rac1, Rad9b, Rarg, Rassf10, Rdh5, Rfwd3, Rnase1, Rnf141, Rnf180, Rpl22, Rps3, Rrp7a, Sack1c, Sds, Sdhc, Selenom, SERPINA1, Setx, Sfi1, Sh3bp2,
Sh3d19, Sh3rf2, Sidt2, Slc26a11, Slc66a2, Slc6a3, Slc75a1, Smad3, Smap1, Smarcd1, Snrnp70, Snx30, Sox18, Sox9, Spam1, Spats2, Spcs1, Spred1, Srrt, St18, St3gal4, St6gal2, Stat6, Stk16, Sulf2,
Suz12, Syde2, Sys1, Syt5, Tacc3, Tafa3, Tagap, Tbc1d8, Tcp11l2, Tdg, Tecpr1, Tmeff2, Tmem119, Tmem129, Tmem164, Tmem183a, Tmem245, Tnfrsf17, Togaram2, Tram1, Trappc9, Trim17, Trim42, Trim55, Trim6,
Trp53rkb, Trpt1, Ttc23l, Ttc5, Tubgcp5, Tusc3, Tyrobp, Ube2h, Ubp1, Ubxn4, Upk3a, Usp26, Usp4, Utp23, Vti1b, Wnt3a, Zbtb8b, Zc3h10, Zfand6, Zfp280d, Zfp551, Zfp647, ZNF236, ZNF606, ZNF644
